Organism: Mus musculus
Source: Gene Ontology annotations
Aspect: biological process
Evidence codes: IEA electronic annotation; IGI genetic interaction

Genes annotated directly (5):
- Gsk3a (glycogen synthase kinase 3 alpha): involved in, IEA
- Gsk3b (glycogen synthase kinase 3 beta): involved in, IEA
- Hdac4 (histone deacetylase 4): acts upstream of or within, IGI with Hdac5 (occurs in skeletal muscle tissue; regulates striated muscle cell differentiation) PMID:17786239; IGI with Hdac9 (occurs in skeletal muscle tissue; regulates striated muscle cell differentiation) PMID:17786239
- Hdac5 (histone deacetylase 5): acts upstream of or within, IGI with Hdac9 (occurs in skeletal muscle tissue; regulates striated muscle cell differentiation) PMID:17786239; IGI with Hdac4 (occurs in skeletal muscle tissue; regulates striated muscle cell differentiation) PMID:17786239
- Hdac9 (histone deacetylase 9): acts upstream of or within, IGI with Hdac5 (occurs in skeletal muscle tissue; regulates striated muscle cell differentiation) PMID:17786239; IGI with Chadl (occurs in skeletal muscle tissue; regulates striated muscle cell differentiation) PMID:17786239

Further genes annotated to more specific terms (105):
Actn3, Adrb1, Akap1, Akap6, Ankrd2, Arrb2, Atp11a, Bcl2, Bdnf, Bhlha15, Bhlhe41, Bmp10, Bmp2, Bmp4, Cav3, Ccn3, Ccn4, Ccnd2, Csf1r, Csrp3, Ctdp1, Cyp26b1, Daxx, Ddx39b, Dkk1,
Dll1, Dmpk, Edn1, Efnb2, Ep300, Epc1, Ezh2, Fbxo22, Fdps, Foxp1, Frs2, Fzd7, G6pd2, G6pdx, Hamp, Hamp2, Hdac3, Hopx, Igf1, Kat2a, Lmod3, Maml1, Mamstr, Mapk14, Mef2c,
Mesp1, Mmp14, Msx1, Mtor, Myf5, Myf6, Mylk3, Myocd, Myod1, Myog, Nek5, Neu2, Nkx2-5, Nln, Notch1, Nr3c1, Nrg1, Pak1, Parp2, Pi16, Piezo1, Pin1, Pin1rt1, Plpp7, Ppara,
Prkd1, Prox1, Rbm10, Rbm24, Rbm38, Rgs2, Rgs4, Rpl3l, Shh, Shox2, Sik1, Sirt1, Slc25a4, Smad4, Smyd1, Sox6, Tbx1, Tgfb1, Thra, Tmem119, Tomm70a, Trim32, Trim72, Trip10, Trpv1,
Wnt3a, Xbp1, Ybx1, Yy1, Zfp418

GO term: regulation of striated muscle cell differentiation
Any process that modulates the frequency, rate or extent of striated muscle cell differentiation.
Identifier: GO:0051153
Parent terms: is a regulation of muscle cell differentiation
Regulates: regulates striated muscle cell differentiation
Child terms with annotated genes: regulation of myotube differentiation (46); negative regulation of striated muscle cell differentiation (45); positive regulation of striated muscle cell differentiation (61); regulation of cardiac muscle cell differentiation (20)
